Organism: Candida albicans SC5314
Source: Candida Genome Database phenotype annotations

Genes whose perturbation gives this phenotype (113):
- AOX1 (Aox1p): null, homozygous diploid, classical genetics PMID:11368790
- AOX2 (Aox2p): null, homozygous diploid, classical genetics PMID:11368790
- AQY1 (Aqy1p): null, homozygous diploid, classical genetics, solid Spider medium PMID:11746601
- ARP2 (actin-related protein 2): null, heterozygous diploid, classical genetics, liquid YPD plus 10% serum at 37 deg C PMID:20141603
- BCR1 (transcription factor BCR1): null, homozygous diploid, classical genetics, under various conditions, including mixed biofilms composed  PMID:15964282
- BEM1 (phosphatidylinositol-3-phosphate-binding protein): repressible, heterozygous diploid, classical genetics, solid YEPD plus serum PMID:12582118
- BMH1 (14-3-3 family protein): null, heterozygous diploid, classical genetics, solid Spider medium plus uridine, hyphae are somewhat shorter than normal; supplemental uridine compensates for reduced URA3 expressio PMID:15197733; null, heterozygous diploid, classical genetics, liquid serum-containing medium PMID:11754483
- BMT1 (Bmt1p): null, homozygous diploid, classical genetics, serum-containing medium PMID:18234669
- BMT3 (Bmt3p): null, homozygous diploid, classical genetics, serum-containing medium PMID:18234669
- BMT4 (Bmt4p): null, homozygous diploid, classical genetics, serum-containing medium PMID:18234669
- BMT5 (Bmt5p): null, homozygous diploid, classical genetics, serum-containing medium PMID:18234669
- BMT6 (Bmt6p): null, homozygous diploid, classical genetics, serum-containing medium PMID:18234669
- BMT7 (Bmt7p): null, homozygous diploid, classical genetics, serum-containing medium PMID:18234669
- BMT8 (Bmt8p): null, homozygous diploid, classical genetics, serum-containing medium PMID:18234669
- BMT9 (Bmt9p): null, homozygous diploid, classical genetics, serum-containing medium PMID:18234669
- BNI4 (Bni4p): null, homozygous diploid, classical genetics, liquid Lee's medium pH 6.5 at 37 deg C PMID:15470104
- BRO1 (Bro1p): null, homozygous diploid, classical genetics, solid medium, alkaline pH PMID:15371534
- BUD2 (Bud2p): null, heterozygous diploid, classical genetics, reintegrant PMID:16002653
- BUR2 (Bur2p): null, homozygous diploid, classical genetics, solid M199 or Spider media PMID:14500538
- CAG1 (guanine nucleotide-binding protein subunit alpha): null, heterozygous diploid, classical genetics, serum-containing medium PMID:1569935; null, homozygous diploid, classical genetics, serum-containing medium PMID:1569935
- CAS5 (Cas5p): null, homozygous diploid, classical genetics, Spider medium at 37 deg C PMID:19666778
- CAT2 (carnitine O-acetyltransferase): null, homozygous diploid, classical genetics, solid YP-glycerol, YP-serum, or M199, 37 deg C; strain is Ur PMID:18227254
- CCT8 (chaperonin-containing T-complex subunit): null, heterozygous diploid, classical genetics, solid or liquid serum-containing media PMID:9846730
- CDC10 (septin): null, homozygous diploid, classical genetics, within macrophages PMID:12819094
- CDC11 (septin): null, homozygous diploid, classical genetics, within macrophages, normal hyphal growth upon engulfment by macrophage PMID:12819094
- CEK1 (mitogen-activated serine/threonine-protein kinase): null, homozygous diploid, classical genetics, solid Lee's plus glucose or solid Spider plus glucose media PMID:9596738; null, homozygous diploid, classical genetics, liquid media PMID:9596738
- CHS3 (chitin synthase): null, homozygous diploid, classical genetics, solid serum-containing medium PMID:15470104
- CNH1 (Cnh1p): null, homozygous diploid, classical genetics, liquid GMM plus serum or Lee's media PMID:10832630
- CPH1 (homeodomain family transcription factor): null, homozygous diploid, classical genetics, liquid Lee's medium PMID:7992058; null, homozygous diploid, classical genetics, YPD plus serum medium at 37 deg C PMID:11595734
- CPH2 (Cph2p): null, homozygous diploid, classical genetics, YPD plus serum medium at 37 deg C PMID:11595734; null, homozygous diploid, classical genetics, liquid serum-, GlcNAc-, or proline-containing media PMID:11533231
- CPP1 (tyrosine/serine/threonine protein phosphatase): null, homozygous diploid, classical genetics, solid Spider medium plus glucose or mannitol at 37 deg C PMID:9398674
- CSA1 (Csa1p): null, homozygous diploid, classical genetics PMID:10652105
- CSH3 (Csh3p): null, heterozygous diploid, classical genetics, solid Spider or serum-containing media PMID:14756779; null, heterozygous diploid, classical genetics, normal hyphal induction by proline PMID:14756779; null, heterozygous diploid, classical genetics, GlcNAc-containing medium PMID:14756779; 3 more
- CST20 (mitogen-activated protein kinase kinase kinase kinase): null, homozygous diploid, classical genetics, liquid media PMID:8917571; null, homozygous diploid, classical genetics, solid Spider plus glucose or GlcNAc; Lee's; serum-containing PMID:8917571
- CTN1 (carnitine O-acetyltransferase): null, homozygous diploid, classical genetics, solid YP-glycerol, YP-serum, or M199, 37 deg C; strain is Ur PMID:18227254
- CTN3 (carnitine O-acetyltransferase): null, homozygous diploid, classical genetics, solid YP-glycerol, YP-serum, or M199, 37 deg C; strain is Ur PMID:18227254
- CTR1 (high-affinity Cu transporter): null, homozygous diploid, classical genetics, liquid YPD plus serum PMID:12777486
- CYC1 (cytochrome c isoform 1): overexpression, homozygous diploid, classical genetics, overexpression of wild-type protein allows hyphal growth PMID:37980562
- CYR1 (adenylate cyclase): reduction of function, homozygous diploid, classical genetics, two point mutations alone are insufficient to disrupt induced filamentous growth PMID:37318518
- DAC1 (Dac1p): null, homozygous diploid, classical genetics, in this study, no defects in the ability of the mutant to be induced by serum were found PMID:21700702
- DNF1: null, homozygous diploid, classical genetics, solid spider medium, 7 d at 37 deg PMID:36214556
- ECE1 (candidalysin): null, homozygous diploid, classical genetics, various inducing conditions PMID:8359888
- ECM33 (Ecm33p): null, heterozygous diploid, classical genetics, endothelial cells or FaDu oral epithelial cell line PMID:16400176; null, homozygous diploid, classical genetics, endothelial cells or FaDu oral epithelial cell line PMID:16400176
- EFG1 (KilA-N domain-containing central transcriptional regulator EFG1): null, heterozygous diploid, classical genetics, FaDu or OKF6/TERT-2 epithelial cells, reintegrant PMID:15760450; reduction of function, heterozygous diploid, classical genetics PMID:41170998
- FAB1 (1-phosphatidylinositol-3-phosphate 5-kinase): null, homozygous diploid, classical genetics, liquid Spider medium, or YPD medium plus serum PMID:12117957
- FAR1 (cyclin-dependent protein serine/threonine kinase inhibiting protein): null, homozygous diploid, classical genetics, serum-containing medium PMID:15814839
- GAT1 (Gat1p): null, homozygous diploid, classical genetics, various liquid and solid media PMID:14617156
- GCN4 (amino acid starvation-responsive transcription factor): null, homozygous diploid, classical genetics, in biofilms PMID:15075282
- GDA1 (guanosine diphosphatase): null, homozygous diploid, classical genetics, serum- or GlcNAc-containing media PMID:12455990
- GIN4 (protein kinase): repressible, heterozygous diploid, classical genetics, serum-containing medium, wild-type yeast to hyphal switch PMID:14769857
- GPA2 (guanine nucleotide-binding protein subunit alpha): null, homozygous diploid, classical genetics, liquid serum-containing medium PMID:15302825
- GPR1 (Gpr1p): null, homozygous diploid, classical genetics, liquid serum-containing medium PMID:15302825
- GSC1 (1,3-beta-glucan synthase): unspecified, unknown ploidy, classical genetics, RPMI 1640 medium at 37 deg C PMID:8757860; null, homozygous diploid, classical genetics, semisolid substrate, wild-type hyphal tip oscillation PMID:19154328
- HSL1 (protein kinase): null, homozygous diploid, classical genetics, solid serum-containing or M199 media PMID:15659158
- HST7 (mitogen-activated protein kinase kinase): null, homozygous diploid, classical genetics, solid Spider plus glucose or GlcNAc; Lee's; serum-containing PMID:8917571; null, homozygous diploid, classical genetics, liquid media PMID:8917571
- HWP1 (adhesin factor HWP1): null, homozygous diploid, classical genetics, M199 medium PMID:10066176
- IRS4 (Irs4p): null, homozygous diploid, classical genetics, liquid media PMID:16151204
- KEX2 (kexin): null, heterozygous diploid, classical genetics, liquid RPMI 1640 or YEPD plus serum at 37 deg C PMID:9360967
- KRE5 (Kre5p): null, homozygous diploid, classical genetics, GlcNAc-containing medium
- LAC1 (Lac1p): null, homozygous diploid, classical genetics PMID:22211636
- LYS2 (L-aminoadipate-semialdehyde dehydrogenase): null, homozygous diploid, classical genetics, liquid Spider media PMID:10647122
- MAC1 (Mac1p): null, homozygous diploid, classical genetics, serum-containing medium at 37 deg C PMID:15256562
- MIG1 (transcription factor): null, homozygous diploid, classical genetics PMID:10629176
- MNN4 (Mnn4p): null, heterozygous diploid, classical genetics, serum-containing or Spider media PMID:15271989; null, homozygous diploid, classical genetics, serum-containing or Spider media PMID:15271989
- MOH1 (Moh1p): null, homozygous diploid, classical genetics PMID:40915675
- MRV6 (Mrv6p): null, homozygous diploid, classical genetics PMID:42567512
- MYO2 (myosin 2): null, heterozygous diploid, classical genetics, liquid YPDU at 37 deg C PMID:12583918
- NAG1 (Nag1p): null, homozygous diploid, classical genetics, in this study, no defects in the ability of the mutant to be induced by serum were found PMID:21700702
- NOT5 (CCR4-NOT core subunit): null, heterozygous diploid, classical genetics, solid YEPD plus serum, M199, Spider, or Lee's media PMID:12787355
- PEP7 (Pep7p): null, heterozygous diploid, classical genetics, heterozygous null and reintegrant strains PMID:17005990; null, homozygous diploid, classical genetics, liquid Spider, liquid serum media PMID:17005990
- PKC1 (protein kinase C): null, heterozygous diploid, classical genetics, liquid serum media PMID:8813761; null, homozygous diploid, classical genetics, liquid serum media PMID:8813761
- PLD1 (phospholipase D): null, homozygous diploid, classical genetics, liquid media PMID:11283284
- PMT1 (dolichyl-phosphate-mannose-protein mannosyltransferase): null, homozygous diploid, classical genetics, solid media plus serum, liquid media plus serum or GlcNAc PMID:9694829
- PMT2 (dolichyl-phosphate-mannose-protein mannosyltransferase): null, heterozygous diploid, classical genetics, oxygen-limited conditions PMID:15659169
- PMT4 (dolichyl-phosphate-mannose-protein mannosyltransferase): null, homozygous diploid, classical genetics, oxygen-limited conditions PMID:15659169; null, homozygous diploid, classical genetics, serum-containing medium PMID:15659169
- PMT5 (putative dolichyl-phosphate-mannose--protein mannosyltransferase): null, homozygous diploid, classical genetics, Lee's, Spider, and serum-containing media PMID:15659169
- PMT6 (dolichyl-phosphate-mannose-protein mannosyltransferase): null, heterozygous diploid, classical genetics PMID:10809683; null, homozygous diploid, classical genetics, serum-containing medium PMID:15659169; null, homozygous diploid, classical genetics PMID:10809683; 1 more
- RAC1 (Rho family GTPase): overexpression, homozygous diploid, classical genetics, serum-containing medium PMID:16467473; null, homozygous diploid, classical genetics, liquid media or serum-containing solid media PMID:16467473
- RAD18 (E3 ubiquitin-protein ligase): null, homozygous diploid, classical genetics PMID:39573927
- RAD53 (serine/threonine/tyrosine protein kinase): reduction of function, homozygous diploid, classical genetics, Restores hyphal defects created by overexpressing wild-type Rad53 PMID:41051314
- RAP1 (DNA-binding transcription factor): null, homozygous diploid, classical genetics, various liquid and solid media PMID:12706897
- RAS1 (Ras family GTPase): null, homozygous diploid, classical genetics, microaerophilic conditions PMID:11722734; null, heterozygous diploid, classical genetics, liquid media PMID:11722734; null, heterozygous diploid, classical genetics, solid or liquid media, normal hyphal induction by serum PMID:10515923
- RFG1 (HMG domain-containing transcriptional repressor): overexpression, heterozygous diploid, classical genetics PMID:20656914
- RFX1 (Rfx1p): null, homozygous diploid, classical genetics PMID:41051314
- RHD1 (Rhd1p): null, homozygous diploid, classical genetics, serum-containing medium PMID:18234669
- RSR1 (Ras family GTPase): null, heterozygous diploid, classical genetics, reintegrant PMID:16002653
- SAP2 (Sap2p): null, homozygous diploid, classical genetics, human umbilical vein endothelial cells PMID:9596782; null, heterozygous diploid, classical genetics, human umbilical vein endothelial cells, reintegrant PMID:9596782
- SAP4 (Sap4p): null, homozygous diploid, classical genetics, liquid Lee's medium pH 6.5 at 37 deg C PMID:12427964
- SAP5 (Sap5p): null, homozygous diploid, classical genetics, liquid Lee's medium pH 6.5 at 37 deg C PMID:12427964
- SAP6 (aspartyl protease SAP6): null, homozygous diploid, classical genetics, liquid Lee's medium pH 6.5 at 37 deg C PMID:12427964
- SEC2 (guanine nucleotide exchange factor): reduction of function, heterozygous diploid, classical genetics PMID:20639857
- SEC20 (Sec20p): repressible, heterozygous diploid, classical genetics, serum-containing medium PMID:11114899
- SEP7 (septin): null, homozygous diploid, classical genetics, within macrophages, normal hyphal growth upon engulfment by macrophage PMID:12819094
- SFL1 (Sfl1p): reduction of function, homozygous diploid, classical genetics PMID:41504448
- SFU1 (Sfu1p): null, homozygous diploid, classical genetics, liquid Lee's or YPD plus serum media PMID:15387822; null, heterozygous diploid, classical genetics, liquid Lee's or YPD plus serum media PMID:15387822
- SIT1 (siderophore transporter): null, homozygous diploid, classical genetics, various liquid and solid media PMID:12183576
- SMI1 (Smi1p): null, homozygous diploid, classical genetics PMID:21666076
- SOD6 (Sod6p): null, homozygous diploid, classical genetics PMID:42319782
- SRR1 (Srr1p): null, homozygous diploid, classical genetics, both YPD+10% FBS and SPIDER medium PMID:36738218
- SSK1 (mitogen-activated protein kinase kinase kinase): null, homozygous diploid, classical genetics, all liquid media tested PMID:10639412
- SSY1 (Ssy1p): null, homozygous diploid, classical genetics, under induction by peptidoglycan fragments PMID:40695824; null, homozygous diploid, classical genetics, solid Spider, SLAD, or GlcNAc; liquid serum or Lee's media PMID:14871944
- SWE1 (tyrosine protein kinase): null, homozygous diploid, classical genetics PMID:14769857
- TEC1 (transcription factor TEC1): null, homozygous diploid, classical genetics, growth in mouse kidney PMID:15039365
- TPK1 (cAMP-dependent protein kinase catalytic subunit TPK1): null, heterozygous diploid, classical genetics, FaDu or OKF6/TERT-2 epithelial cells, reintegrant PMID:15760450; null, homozygous diploid, classical genetics, FaDu or OKF6/TERT-2 epithelial cells PMID:15760450
- TPK2 (cAMP-dependent protein kinase catalytic subunit): null, heterozygous diploid, classical genetics, FaDu or OKF6/TERT-2 epithelial cells, reintegrant PMID:15760450
- TPS1 (alpha,alpha-trehalose-phosphate synthase (UDP-forming) TPS1): null, homozygous diploid, classical genetics, liquid galactose or glycerol plus serum media at 37 deg C PMID:9683476
- TPS2 (trehalose-phosphatase): null, homozygous diploid, classical genetics, various solid media or liquid media plus serum PMID:11895938
- VMA7 (H(+)-transporting V1 sector ATPase subunit F): null, homozygous diploid, classical genetics, solid Spider medium PMID:15870472
- VPS2 (ESCRT-III subunit protein): null, homozygous diploid, classical genetics, solid medium, alkaline pH PMID:15371534
- VPS24 (ESCRT-III subunit protein): null, homozygous diploid, classical genetics, solid medium, alkaline pH PMID:15371534
- VPS34 (phosphatidylinositol 3-kinase): null, heterozygous diploid, classical genetics PMID:11065354
- VPS52 (Vps52p): null, heterozygous diploid, classical genetics, liquid YPD plus 10% serum at 37 deg C PMID:20141603
- XOG1 (glucan 1,3-beta-glucosidase): null, homozygous diploid, classical genetics, serum-containing or Lee's media PMID:9308184

Phenotype: hyphal growth: normal
